GO term: Rab geranylgeranyltransferase activity
Species: Arabidopsis thaliana
Database: Gene Ontology annotations
Description: Catalysis of the reaction: 2 geranylgeranyl diphosphate + protein-cysteine = 2 S-geranylgeranyl-protein + 2 diphosphate. This reaction is the formation of two thioether linkages between the C-1 atom of the geranylgeranyl groups and two cysteine residues within the terminal sequence motifs XXCC, XCXC or CCXX. Known substrates include Ras-related GTPases of a single family and the Rab family.
Identifier: GO:0004663
Synonyms: geranylgeranyl-diphosphate,geranylgeranyl-diphosphate:protein-cysteine geranyltransferase activity; GGTase-II activity; GGTaseII activity; protein geranylgeranyltransferase type II activity; Rab-protein geranylgeranyltransferase activity; RabGGTase activity
Parent terms: is a protein geranylgeranyltransferase activity
Aspect: molecular function
Evidence codes: IBA biological aspect of ancestor; IDA direct assay; IEA electronic annotation; IMP mutant phenotype

Genes annotated directly (5):
- REP (Rab escort protein): enables, IMP PMID:34592024
- RGTA1 (RAB geranylgeranyl transferase alpha subunit 1): enables, IDA PMID:26589801; IEA
- RGTA2 (RAB geranylgeranyl transferase alpha subunit 2): contributes to, IBA | enables, IEA
- RGTB1 (RAB geranylgeranyl transferase beta subunit 1): enables, IDA PMID:26589801; IEA
- RGTB2 (RAB geranylgeranyl transferase beta subunit 2): enables, IDA PMID:26589801; IEA
